developmental and epileptic encephalopathy 39
Mus musculus, Alliance of Genome Resources disease annotations

A developmental and epileptic encephalopathy characterized by global developmental delay apparent in early infancy, early-onset seizures, hypotonia, poor motor function, and hypomyelination in the brain that has material basis in mutation in the SLC25A12 gene on chromosome 2q31.

Identifier: DOID:0080349
Synonyms: AGC1 deficiency; aspartate-glutamate carrier 1 deficiency; DEE39; early infantile epileptic encephalopathy 39; EIEE39; epileptic encephalopathy with global cerebral demyelination
Parent terms: is a early infantile epileptic encephalopathy; is a autosomal recessive disease; is a developmental and epileptic encephalopathy; is a mitochondrial metabolism disease; is a Hereditary Central Nervous System Demyelinating Diseases
Evidence codes: IEA electronic annotation; TAS traceable author statement

Associated genes (1):
- Slc25a12 (solute carrier family 25 (mitochondrial carrier, Aralar), member 12): implicated, TAS (Slc25a12<Gt(OST123999)Lex>) PMID:28429368 | implicated via orthology, IEA based on SLC25A12 (Hsa)
